temperature influenced life span variant
Caenorhabditis elegans, WormBase phenotype annotations

Life span of the animal is not influenced by changes in temperature in the same manner as control animals.

Identifier: WBPhenotype:0001789
Parent terms: is a life span phenotype; is a organism temperature response variant

Genes whose perturbation gives this phenotype (4):
- hif-1 (Hypoxia-inducible factor 1;PAS domain-containing protein): (allele) WBPaper00038047
- mls-2 (Homeobox protein mls-2): (allele) WBPaper00041013
- daf-41 (Co-chaperone protein daf-41): (allele) WBPaper00046600
- daf-2 (Insulin-like receptor subunit beta;Protein kinase domain-containing protein;receptor protein-tyrosine kinase): (allele) WBPaper00031942
